Gene list: kinase binding (GO:0019900)
Species: Drosophila melanogaster
Database: FlyEnrichr library GO Molecular Function 2018
Set type: genes annotated to a Gene Ontology molecular function

Genes (63):
- CG9044 (uncharacterized protein)
- Msp300 (Muscle-specific protein 300 kDa)
- dock (dreadlocks)
- Atg101 (Autophagy-related 101)
- CycA (Cyclin A)
- gig (gigas)
- alc (alicorn)
- POSH (Plenty of SH3s)
- spri (sprint)
- Sbf (SET domain binding factor)
- RhoL (Rho-like)
- Cks85A (Cyclin-dependent kinase subunit 85A)
- Atg8a (Autophagy-related 8a)
- SNF4Agamma (SNF4/AMP-activated protein kinase gamma subunit)
- CG11807 (uncharacterized protein)
- Tm1 (Tropomyosin 1)
- arm (armadillo)
- Rho1 (Rho1)
- Shc (SHC-adaptor protein)
- CycJ (Cyclin J)
- Tehao (tehao)
- Mob3 (MOB kinase activator 3)
- CkIIalpha-i1 (CKII-alpha subunit interactor-1)
- mats (mob as tumor suppressor)
- cos (costa)
- RhoU (RhoU)
- Trap1 (Trap1)
- Cks30A (Cyclin-dependent kinase subunit 30A)
- pan (pangolin)
- Glys (Glycogen synthase)
- Atg13 (Autophagy-related 13)
- CycG (Cyclin G)
- mask (multiple ankyrin repeats single KH domain)
- Rac1 (Rac1)
- chif (chiffon)
- Atg17 (Autophagy-related 17)
- CycB (Cyclin B)
- spel1 (spellchecker1)
- Cdc42 (Cell division cycle 42)
- Pi3K21B (Pi3K21B)
- Obsc (Obscurin)
- Mob4 (MOB kinase activator 4)
- Pgam5 (Phosphoglycerate mutase 5)
- Mob2 (Mob2)
- CG8441 (uncharacterized protein)
- Mtl (Mig-2-like)
- CycB3 (Cyclin B3)
- CycE (Cyclin E)
- drl (derailed)
- CycD (Cyclin D)
- Rac2 (Rac2)
- Aplip1 (APPL-interacting protein 1)
- Rab21 (Rab21)
- Axn (Axin)
- Tsc1 (Tsc1)
- hep (hemipterous)
- Nrx-1 (Neurexin 1)
- ball (ballchen)
- RhoBTB (Rho-related BTB domain containing)
- rl (rolled)
- Sin1 (SAPK-interacting protein 1)
- Slmap (Sarcolemma associated protein)
- futsch (futsch)
